microRNA set: Colitis
Species: Homo sapiens
Database: miEAA, MNDR precursor

microRNAs (549):
hsa-let-7a-1, hsa-let-7a-2, hsa-let-7a-3, hsa-let-7b, hsa-let-7c, hsa-let-7d, hsa-let-7e, hsa-let-7f-1, hsa-let-7f-2, hsa-let-7g, hsa-let-7i, hsa-mir-1-1, hsa-mir-1-2, hsa-mir-100, hsa-mir-101-1, hsa-mir-101-2, hsa-mir-103a-1, hsa-mir-103a-2, hsa-mir-103b-1, hsa-mir-103b-2, hsa-mir-105-1, hsa-mir-105-2, hsa-mir-106a, hsa-mir-106b, hsa-mir-107,
hsa-mir-10a, hsa-mir-10b, hsa-mir-1179, hsa-mir-1180, hsa-mir-1181, hsa-mir-1183, hsa-mir-1184-1, hsa-mir-1202, hsa-mir-1207, hsa-mir-122, hsa-mir-1224, hsa-mir-1227, hsa-mir-1228, hsa-mir-1229, hsa-mir-1231, hsa-mir-1233-1, hsa-mir-1233-2, hsa-mir-1234, hsa-mir-1236, hsa-mir-124-1, hsa-mir-124-2, hsa-mir-124-3, hsa-mir-1245a, hsa-mir-1245b, hsa-mir-1246,
hsa-mir-1247, hsa-mir-1249, hsa-mir-1256, hsa-mir-1258, hsa-mir-125a, hsa-mir-125b-1, hsa-mir-125b-2, hsa-mir-126, hsa-mir-1260a, hsa-mir-1266, hsa-mir-127, hsa-mir-1271, hsa-mir-1273c, hsa-mir-1275, hsa-mir-128-1, hsa-mir-128-2, hsa-mir-1285-1, hsa-mir-1285-2, hsa-mir-1286, hsa-mir-1287, hsa-mir-129-1, hsa-mir-129-2, hsa-mir-1290, hsa-mir-1293, hsa-mir-1296,
hsa-mir-1297, hsa-mir-1299, hsa-mir-1301, hsa-mir-1302-1, hsa-mir-1302-2, hsa-mir-1302-3, hsa-mir-1302-4, hsa-mir-1302-5, hsa-mir-1302-6, hsa-mir-1302-7, hsa-mir-1302-8, hsa-mir-1303, hsa-mir-1305, hsa-mir-130a, hsa-mir-130b, hsa-mir-132, hsa-mir-1322, hsa-mir-1323, hsa-mir-133a-1, hsa-mir-133a-2, hsa-mir-133b, hsa-mir-134, hsa-mir-135a-1, hsa-mir-135a-2, hsa-mir-135b,
hsa-mir-136, hsa-mir-138-1, hsa-mir-138-2, hsa-mir-139, hsa-mir-140, hsa-mir-141, hsa-mir-142, hsa-mir-143, hsa-mir-144, hsa-mir-145, hsa-mir-1469, hsa-mir-146a, hsa-mir-146b, hsa-mir-1471, hsa-mir-147a, hsa-mir-147b, hsa-mir-148a, hsa-mir-148b, hsa-mir-149, hsa-mir-150, hsa-mir-151a, hsa-mir-151b, hsa-mir-152, hsa-mir-153-1, hsa-mir-153-2,
hsa-mir-154, hsa-mir-155, hsa-mir-15a, hsa-mir-15b, hsa-mir-16-1, hsa-mir-16-2, hsa-mir-17, hsa-mir-181a-1, hsa-mir-181a-2, hsa-mir-181b-1, hsa-mir-181b-2, hsa-mir-181c, hsa-mir-181d, hsa-mir-182, hsa-mir-1827, hsa-mir-183, hsa-mir-185, hsa-mir-186, hsa-mir-187, hsa-mir-188, hsa-mir-18a, hsa-mir-18b, hsa-mir-1909, hsa-mir-190a, hsa-mir-190b,
hsa-mir-191, hsa-mir-1915, hsa-mir-192, hsa-mir-193a, hsa-mir-193b, hsa-mir-194-1, hsa-mir-194-2, hsa-mir-195, hsa-mir-196a-1, hsa-mir-196a-2, hsa-mir-196b, hsa-mir-197, hsa-mir-1972-1, hsa-mir-198, hsa-mir-199a-1, hsa-mir-199a-2, hsa-mir-199b, hsa-mir-19a, hsa-mir-19b-1, hsa-mir-19b-2, hsa-mir-200a, hsa-mir-200b, hsa-mir-200c, hsa-mir-202, hsa-mir-203a,
hsa-mir-204, hsa-mir-205, hsa-mir-208a, hsa-mir-208b, hsa-mir-20a, hsa-mir-20b, hsa-mir-21, hsa-mir-210, hsa-mir-211, hsa-mir-2110, hsa-mir-212, hsa-mir-214, hsa-mir-215, hsa-mir-216a, hsa-mir-216b, hsa-mir-217, hsa-mir-218-1, hsa-mir-218-2, hsa-mir-22, hsa-mir-221, hsa-mir-222, hsa-mir-223, hsa-mir-224, hsa-mir-2355, hsa-mir-23a,
hsa-mir-23b, hsa-mir-24-1, hsa-mir-24-2, hsa-mir-25, hsa-mir-26a-1, hsa-mir-26a-2, hsa-mir-26b, hsa-mir-27a, hsa-mir-27b, hsa-mir-28, hsa-mir-2861, hsa-mir-296, hsa-mir-297, hsa-mir-298, hsa-mir-299, hsa-mir-29a, hsa-mir-29b-1, hsa-mir-29b-2, hsa-mir-29c, hsa-mir-300, hsa-mir-301a, hsa-mir-301b, hsa-mir-302a, hsa-mir-302b, hsa-mir-302c,
hsa-mir-302d, hsa-mir-302e, hsa-mir-302f, hsa-mir-30a, hsa-mir-30b, hsa-mir-30c-1, hsa-mir-30c-2, hsa-mir-30d, hsa-mir-30e, hsa-mir-31, hsa-mir-3130-1, hsa-mir-3130-2, hsa-mir-3148, hsa-mir-3151, hsa-mir-3163, hsa-mir-3179-1, hsa-mir-3179-2, hsa-mir-3179-3, hsa-mir-3186, hsa-mir-3196, hsa-mir-32, hsa-mir-320a, hsa-mir-320b-1, hsa-mir-320b-2, hsa-mir-320c-1,
hsa-mir-320c-2, hsa-mir-320d-1, hsa-mir-320d-2, hsa-mir-320e, hsa-mir-323a, hsa-mir-323b, hsa-mir-324, hsa-mir-325, hsa-mir-326, hsa-mir-328, hsa-mir-329-1, hsa-mir-329-2, hsa-mir-330, hsa-mir-331, hsa-mir-335, hsa-mir-337, hsa-mir-338, hsa-mir-339, hsa-mir-33a, hsa-mir-33b, hsa-mir-340, hsa-mir-342, hsa-mir-345, hsa-mir-346, hsa-mir-34a,
hsa-mir-34b, hsa-mir-34c, hsa-mir-361, hsa-mir-362, hsa-mir-363, hsa-mir-365a, hsa-mir-365b, hsa-mir-367, hsa-mir-369, hsa-mir-370, hsa-mir-371a, hsa-mir-372, hsa-mir-373, hsa-mir-374a, hsa-mir-374b, hsa-mir-375, hsa-mir-376a-1, hsa-mir-376a-2, hsa-mir-376b, hsa-mir-376c, hsa-mir-377, hsa-mir-378a, hsa-mir-378b, hsa-mir-378c, hsa-mir-378d-1,
hsa-mir-378d-2, hsa-mir-378e, hsa-mir-378f, hsa-mir-378g, hsa-mir-378h, hsa-mir-378i, hsa-mir-379, hsa-mir-381, hsa-mir-382, hsa-mir-383, hsa-mir-384, hsa-mir-3940, hsa-mir-409, hsa-mir-410, hsa-mir-411, hsa-mir-421, hsa-mir-422a, hsa-mir-423, hsa-mir-424, hsa-mir-425, hsa-mir-4257, hsa-mir-429, hsa-mir-4306, hsa-mir-431, hsa-mir-432,
hsa-mir-433, hsa-mir-448, hsa-mir-449a, hsa-mir-449b, hsa-mir-449c, hsa-mir-450a-1, hsa-mir-450a-2, hsa-mir-450b, hsa-mir-451a, hsa-mir-451b, hsa-mir-452, hsa-mir-454, hsa-mir-455, hsa-mir-483, hsa-mir-484, hsa-mir-485, hsa-mir-486-1, hsa-mir-487a, hsa-mir-487b, hsa-mir-488, hsa-mir-489, hsa-mir-490, hsa-mir-491, hsa-mir-492, hsa-mir-493,
hsa-mir-494, hsa-mir-495, hsa-mir-497, hsa-mir-498, hsa-mir-499a, hsa-mir-499b, hsa-mir-500a, hsa-mir-500b, hsa-mir-501, hsa-mir-502, hsa-mir-503, hsa-mir-504, hsa-mir-505, hsa-mir-506, hsa-mir-507, hsa-mir-508, hsa-mir-509-1, hsa-mir-509-2, hsa-mir-509-3, hsa-mir-510, hsa-mir-511, hsa-mir-512-1, hsa-mir-512-2, hsa-mir-513a-1, hsa-mir-513a-2,
hsa-mir-513b, hsa-mir-513c, hsa-mir-514a-1, hsa-mir-514a-2, hsa-mir-514a-3, hsa-mir-515-1, hsa-mir-515-2, hsa-mir-516a-1, hsa-mir-516a-2, hsa-mir-516b-1, hsa-mir-516b-2, hsa-mir-517a, hsa-mir-517c, hsa-mir-518a-1, hsa-mir-518a-2, hsa-mir-518b, hsa-mir-518c, hsa-mir-518e, hsa-mir-518f, hsa-mir-519a-1, hsa-mir-519a-2, hsa-mir-519b, hsa-mir-519c, hsa-mir-519d, hsa-mir-519e,
hsa-mir-520a, hsa-mir-520b, hsa-mir-520c, hsa-mir-520d, hsa-mir-520e, hsa-mir-520f, hsa-mir-520g, hsa-mir-520h, hsa-mir-521-1, hsa-mir-521-2, hsa-mir-522, hsa-mir-523, hsa-mir-524, hsa-mir-525, hsa-mir-526a-1, hsa-mir-526a-2, hsa-mir-526b, hsa-mir-527, hsa-mir-532, hsa-mir-539, hsa-mir-542, hsa-mir-544a, hsa-mir-544b, hsa-mir-545, hsa-mir-548a-1,
hsa-mir-548a-2, hsa-mir-548a-3, hsa-mir-548b, hsa-mir-548c, hsa-mir-548d-1, hsa-mir-548d-2, hsa-mir-550a-1, hsa-mir-550a-2, hsa-mir-550a-3, hsa-mir-550b-1, hsa-mir-550b-2, hsa-mir-551a, hsa-mir-552, hsa-mir-557, hsa-mir-561, hsa-mir-564, hsa-mir-567, hsa-mir-569, hsa-mir-570, hsa-mir-571, hsa-mir-572, hsa-mir-574, hsa-mir-575, hsa-mir-577, hsa-mir-582,
hsa-mir-583, hsa-mir-584, hsa-mir-589, hsa-mir-590, hsa-mir-591, hsa-mir-592, hsa-mir-593, hsa-mir-595, hsa-mir-596, hsa-mir-598, hsa-mir-599, hsa-mir-600, hsa-mir-601, hsa-mir-602, hsa-mir-603, hsa-mir-605, hsa-mir-608, hsa-mir-610, hsa-mir-611, hsa-mir-612, hsa-mir-614, hsa-mir-615, hsa-mir-616, hsa-mir-617, hsa-mir-619,
hsa-mir-621, hsa-mir-622, hsa-mir-624, hsa-mir-625, hsa-mir-627, hsa-mir-628, hsa-mir-629, hsa-mir-630, hsa-mir-632, hsa-mir-633, hsa-mir-635, hsa-mir-636, hsa-mir-637, hsa-mir-638, hsa-mir-640, hsa-mir-641, hsa-mir-642a, hsa-mir-642b, hsa-mir-646, hsa-mir-647, hsa-mir-648, hsa-mir-650, hsa-mir-652, hsa-mir-654, hsa-mir-655,
hsa-mir-657, hsa-mir-658, hsa-mir-659, hsa-mir-660, hsa-mir-661, hsa-mir-662, hsa-mir-663a, hsa-mir-663b, hsa-mir-664a, hsa-mir-668, hsa-mir-671, hsa-mir-675, hsa-mir-7-1, hsa-mir-7-2, hsa-mir-7-3, hsa-mir-708, hsa-mir-711, hsa-mir-718, hsa-mir-744, hsa-mir-758, hsa-mir-760, hsa-mir-765, hsa-mir-766, hsa-mir-767, hsa-mir-769,
hsa-mir-873, hsa-mir-874, hsa-mir-885, hsa-mir-9-1, hsa-mir-9-2, hsa-mir-9-3, hsa-mir-922, hsa-mir-92a-1, hsa-mir-92a-2, hsa-mir-92b, hsa-mir-93, hsa-mir-933, hsa-mir-935, hsa-mir-938, hsa-mir-941-1, hsa-mir-941-3, hsa-mir-941-4, hsa-mir-942, hsa-mir-944, hsa-mir-95, hsa-mir-96, hsa-mir-98, hsa-mir-99a, hsa-mir-99b
